Structure: P10.paap
Species: Caenorhabditis elegans
Database: Alliance of Genome Resources curated wild-type expression
Description: post-embryonic cell of pedigree P10.paap
Identifier: WBbt:0007218
Parent terms: is a post-embryonic cell; is a hyp7 precursor cell

Genes expressed here (1):
- mab-5 (Homeobox protein mab-5): (Nematoda Life Stage, immunohistochemistry) PMID:8103754
